Organism: Mus musculus
Source: MSigDB 2026.2.Mm, Mammalian Phenotype Ontology

Members (10):
- Asb17 (ankyrin repeat and SOCS box-containing 17)
- Ccdc178 (coiled coil domain containing 178)
- Fyn (Fyn proto-oncogene, Src family tyrosine kinase)
- Mkrn2 (makorin, ring finger protein, 2)
- Nectin2 (nectin cell adhesion molecule 2)
- Orai1 (ORAI calcium release-activated calcium modulator 1)
- Rfx2 (regulatory factor X, 2 (influences HLA class II expression))
- Smap2 (small ArfGAP 2)
- Sox8 (SRY (sex determining region Y)-box 8)
- Wfdc15a (WAP four-disulfide core domain 15A)

Gene list: MP_ABNORMAL_ECTOPLASMIC_SPECIALIZATION_MORPHOLOGY
any structural anomaly of the testis-specific adheren junctions that are present during the seminiferous epithelial cycle of spermatogenesis at the Sertoli-Sertoli cell interface (known as the basal ES at the blood-testis barrier) or at the Sertoli-elongating spermatid interface (known as the apical ES in the adluminal compartment)
Exact source: MP:0031389
